# GOBP_NEGATIVE_REGULATION_OF_CANONICAL_WNT_SIGNALING_PATHWAY

Organism: Homo sapiens
Source: MSigDB 2026.2.Hs, GO biological process

negative regulation of canonical Wnt signaling pathway

Members (136):
- IGFBP4 (insulin like growth factor binding protein 4)
- CTNNB1 (catenin beta 1)
- MIR199A1 (microRNA 199a-1)
- GLI1 (GLI family zinc finger 1)
- LMBR1L (limb development membrane protein 1 like)
- DKKL1 (dickkopf like acrosomal protein 1)
- PPP2CA (protein phosphatase 2 catalytic subunit alpha)
- SFRP1 (secreted frizzled related protein 1)
- CTNNBIP1 (catenin beta interacting protein 1)
- SFRP4 (secreted frizzled related protein 4)
- WNT5A (Wnt family member 5A)
- TMEM64 (transmembrane protein 64)
- SIAH2 (siah E3 ubiquitin protein ligase 2)
- TMEM196 (transmembrane protein 196)
- PPP2R3A (protein phosphatase 2 regulatory subunit B''alpha)
- TMEM278 (transmembrane protein 278)
- MIR19B1 (microRNA 19b-1)
- LRP4 (LDL receptor related protein 4)
- DKK2 (dickkopf Wnt signaling pathway inhibitor 2)
- MIR665 (microRNA 665)
- JADE1 (jade family PHD finger 1)
- SOX13 (SRY-box transcription factor 13)
- SOX10 (SRY-box transcription factor 10)
- WWTR1 (WW domain containing transcription regulator 1)
- TBX18 (T-box transcription factor 18)
- LZTS2 (leucine zipper tumor suppressor 2)
- MLLT3 (MLLT3 super elongation complex subunit)
- NOG (noggin)
- DAB2 (DAB adaptor protein 2)
- UBAC2 (UBA domain containing 2)
- ZNRF3 (zinc and ring finger 3)
- TLE6 (TLE family member 6, subcortical maternal complex member)
- SFRP2 (secreted frizzled related protein 2)
- FERMT1 (FERM domain containing kindlin 1)
- DACT3 (dishevelled binding antagonist of beta catenin 3)
- NOTUM (notum, palmitoleoyl-protein carboxylesterase)
- BICC1 (BicC family RNA binding protein 1)
- INVS (inversin)
- RBMS3 (RNA binding motif single stranded interacting protein 3)
- DKK3 (dickkopf Wnt signaling pathway inhibitor 3)
- TLE5 (TLE family member 5, transcriptional modulator)
- SOX17 (SRY-box transcription factor 17)
- MIR29C (microRNA 29c)
- APC2 (APC regulator of Wnt signaling pathway 2)
- NKX2-5 (NK2 homeobox 5)
- DKK4 (dickkopf Wnt signaling pathway inhibitor 4)
- GSK3B (glycogen synthase kinase 3 beta)
- TLE2 (TLE family member 2, transcriptional corepressor)
- EMD (emerin)
- PRICKLE1 (prickle planar cell polarity protein 1)
- TLE7 (TLE family member 7)
- MESP1 (mesoderm posterior bHLH transcription factor 1)
- SDHAF2 (succinate dehydrogenase complex assembly factor 2)
- FRZB (frizzled related protein)
- PRKN (parkin RBR E3 ubiquitin protein ligase)
- MIR212 (microRNA 212)
- MIR29B1 (microRNA 29b-1)
- CDON (cell adhesion associated, oncogene regulated)
- EGR1 (early growth response 1)
- PTPRO (protein tyrosine phosphatase receptor type O)
- CSNK1A1L (casein kinase 1 alpha 1 like)
- CCDC88C (coiled-coil and HOOK domain protein 88C)
- IGFBP2 (insulin like growth factor binding protein 2)
- CAV1 (caveolin 1)
- NPHP3 (nephrocystin 3)
- RBX1 (ring-box 1)
- NKD1 (NKD inhibitor of Wnt signaling pathway 1)
- AXIN1 (axin 1)
- DACT1 (dishevelled binding antagonist of beta catenin 1)
- AXIN2 (axin 2)
- MIR203A (microRNA 203a)
- TMEM88 (transmembrane protein 88)
- SFRP5 (secreted frizzled related protein 5)
- TLE4 (TLE family member 4, transcriptional corepressor)
- KREMEN1 (kringle containing transmembrane protein 1)
- PFDN5 (prefoldin subunit 5)
- TMEM131L (transmembrane 131 like)
- SOST (sclerostin)
- NPHP4 (nephrocystin 4)
- AMER2 (APC membrane recruitment protein 2)
- SOX9 (SRY-box transcription factor 9)
- TPBG (trophoblast glycoprotein)
- RUVBL2 (RuvB like AAA ATPase 2)
- IGFBP1 (insulin like growth factor binding protein 1)
- DKK1 (dickkopf Wnt signaling pathway inhibitor 1)
- AMFR (autocrine motility factor receptor)
- FRMD8 (FERM domain containing 8)
- CYLD (CYLD lysine 63 deubiquitinase)
- SNAI2 (snail family transcriptional repressor 2)
- HECW1 (HECT, C2 and WW domain containing E3 ubiquitin protein ligase 1)
- BMP2 (bone morphogenetic protein 2)
- GREM1 (gremlin 1, DAN family BMP antagonist)
- LATS1 (large tumor suppressor kinase 1)
- APP (amyloid beta precursor protein)
- TPBGL (trophoblast glycoprotein like)
- SOX2 (SRY-box transcription factor 2)
- GLI3 (GLI family zinc finger 3)
- NPPA (natriuretic peptide A)
- TLE1 (TLE family member 1, transcriptional corepressor)
- STK4 (serine/threonine kinase 4)
- MAD2L2 (mitotic arrest deficient 2 like 2)
- APC (APC regulator of Wnt signaling pathway)
- SCYL2 (SCY1 like pseudokinase 2)
- FUZ (fuzzy planar cell polarity protein)
- MCC (MCC regulator of Wnt signaling pathway)
- STK3 (serine/threonine kinase 3)
- STK11 (serine/threonine kinase 11)
- SHISA6 (shisa family member 6)
- CSNK1A1 (casein kinase 1 alpha 1)
- TMEM170B (transmembrane protein 170B)
- OTUD5 (OTU deubiquitinase 5)
- CHD8 (chromodomain helicase DNA binding protein 8)
- FRMD8P1 (FERM domain containing 8 pseudogene 1)
- FZD6 (frizzled class receptor 6)
- DAB2IP (DAB2 interacting protein)
- NKD2 (NKD inhibitor of Wnt signaling pathway 2)
- LATS2 (large tumor suppressor kinase 2)
- PTPRU (protein tyrosine phosphatase receptor type U)
- TCF7L2 (transcription factor 7 like 2)
- NHERF1 (NHERF family PDZ scaffold protein 1)
- HDAC1 (histone deacetylase 1)
- MEST (mesoderm specific transcript)
- LIMD1 (LIM domain containing 1)
- MIR1-1 (microRNA 1-1)
- IGFBP6 (insulin like growth factor binding protein 6)
- DDIT3 (DNA damage inducible transcript 3)
- KCTD1 (potassium channel tetramerization domain containing 1)
- WNT11 (Wnt family member 11)
- TLE3 (TLE family member 3, transcriptional corepressor)
- GSK3A (glycogen synthase kinase 3 alpha)
- MDK (midkine)
- SMAD4 (SMAD family member 4)
- MIR498 (microRNA 498)
- APOE (apolipoprotein E)
- DRAXIN (dorsal inhibitory axon guidance protein)
- AMER1 (APC membrane recruitment protein 1)

Exact source: GO:0090090
